# TMCO3

Organism: Homo sapiens
Source: miEAA, NPInter precursor

microRNAs (2):
- hsa-mir-216b
- hsa-mir-30c-1
